Phenotype: resistance to potassium chloride
Species: Schizosaccharomyces pombe
Database: PomBase single-locus phenotype annotations
Description: An increased chemical resistance phenotype observed in the vegetative growth phase of the life cycle in which cells grow in the presence of a higher concentration of potassium chloride than normal.
Identifier: FYPO:0009039
Synonyms: resistance to potassium chloride during vegetative growth; resistant to potassium chloride
Parent terms: is a increased resistance to chemical during vegetative growth

Genes whose perturbation gives this phenotype (341):
- abc2: abc2delta (deletion, cell growth assay) PMID:37787768
- abp2: abp2delta (deletion, cell viability assay) PMID:34984977; abp2delta (deletion, cell growth assay) PMID:37787768
- acb1 (acyl-coenzyme A binding protein): acb1delta (deletion, cell growth assay) PMID:37787768
- adh1: adh1delta (deletion, cell viability assay) PMID:34984977
- adl1: adl1delta (deletion, cell growth assay) PMID:37787768
- agn1: agn1delta (deletion, cell growth assay) PMID:37787768
- alb1: alb1delta (deletion, cell growth assay) PMID:37787768
- are1: are1delta (deletion, cell growth assay) PMID:37787768
- arf6: arf6delta (deletion, cell growth assay) PMID:37787768
- asl1: asl1delta (deletion, cell growth assay) PMID:37787768
- atg101: atg101delta (deletion, cell growth assay) PMID:37787768
- atg12: atg12delta (deletion, cell growth assay) PMID:37787768
- atg13: atg13delta (deletion, cell growth assay) PMID:37787768
- atg1802: atg1802delta (deletion, cell viability assay) PMID:34984977
- atg22: atg22delta (deletion, cell growth assay) PMID:37787768
- atp2: atp2delta (deletion, cell growth assay) PMID:37787768
- bem46: bem46delta (deletion, cell viability assay) PMID:34984977
- bit61 (Protor homolog, Bit61): bit61delta (deletion, cell growth assay) PMID:37787768
- bot1: bot1delta (deletion, cell viability assay) PMID:34984977
- bun107: bun107delta (deletion, cell growth assay) PMID:37787768
- but1: but1delta (deletion, cell growth assay) PMID:37787768
- bxi1 (BAX inhibitor family protein Bxi1): bxi1delta (deletion, cell growth assay) PMID:37787768
- bye1: bye1delta (deletion, cell growth assay) PMID:37787768
- cam2: cam2delta (deletion, cell growth assay) PMID:37787768
- cap1: cap1delta (deletion, cell growth assay) PMID:37787768
- cbp1: cbp1delta (deletion, cell growth assay) PMID:37787768
- ccq1: ccq1delta (deletion, cell growth assay) PMID:37787768
- ccs1: ccs1delta (deletion, cell growth assay) PMID:37787768
- cdr1: cdr1delta (deletion, cell growth assay) PMID:37787768
- cek1: cek1delta (deletion, cell growth assay) PMID:37787768
- cfh2: cfh2delta (deletion, cell growth assay) PMID:37787768
- ckb2: ckb2delta (deletion, cell growth assay) PMID:37787768
- cki1: cki1delta (deletion, cell growth assay) PMID:37787768
- cor1: cor1delta (deletion, cell growth assay) PMID:37787768
- cpc2: cpc2delta (deletion, cell growth assay) PMID:37787768
- cph1: cph1delta (deletion, cell growth assay) PMID:37787768
- csn5: csn5delta (deletion, cell growth assay) PMID:37787768
- csx1: csx1delta (deletion, cell growth assay) PMID:37787768
- ctf1: ctf1delta (deletion, cell growth assay) PMID:37787768
- ctu1: ctu1delta (deletion, cell growth assay) PMID:37787768
- ctu2: ctu2delta (deletion, cell growth assay) PMID:37787768
- dad2: dad2delta (deletion, cell viability assay) PMID:34984977
- dbl2: dbl2delta (deletion, cell viability assay) PMID:34984977; dbl2delta (deletion, cell growth assay) PMID:37787768
- dcd1: dcd1delta (deletion, cell growth assay) PMID:37787768
- dcn1: dcn1delta (deletion, cell growth assay) PMID:37787768
- dcw1: dcw1delta (deletion, cell growth assay) PMID:37787768
- dms1: dms1delta (deletion, cell growth assay) PMID:37787768
- dpb4: dpb4delta (deletion, cell growth assay) PMID:37787768
- dpe1: dpe1delta (deletion, cell viability assay) PMID:34984977
- dre4: dre4delta (deletion, cell growth assay) PMID:37787768
- dri1: dri1delta (deletion, cell viability assay) PMID:34984977
- dsc1: dsc1delta (deletion, cell growth assay) PMID:37787768
- dsc2: dsc2delta (deletion, cell growth assay) PMID:37787768
- dsc3: dsc3delta (deletion, cell growth assay) PMID:37787768
- dsc4: dsc4delta (deletion, cell growth assay) PMID:37787768
- dtd1: dtd1delta (deletion, cell growth assay) PMID:37787768
- eap1: eap1delta (deletion, cell growth assay) PMID:37787768
- ebs1: esl1delta (deletion, cell growth assay) PMID:37787768
- ect1: ect1delta (deletion, cell growth assay) PMID:37787768
- efm2: efm2delta (deletion, cell growth assay) PMID:37787768
- efm6: efm6delta (deletion, cell growth assay) PMID:37787768
- elp1: elp1delta (deletion, cell viability assay) PMID:34984977
- elp3: elp3delta (deletion, cell viability assay) PMID:34984977
- elp6: elp6delta (deletion, cell viability assay) PMID:34984977
- erg28: erg28delta (deletion, cell growth assay) PMID:37787768
- erm1: erm1delta (deletion, cell viability assay) PMID:34984977
- est1: est1delta (deletion, cell growth assay) PMID:37787768
- eta2: eta2delta1759-2859 (partial_nucleotide_deletion, cell viability assay) PMID:34984977
- frp1: frp1delta (deletion, cell growth assay) PMID:37787768
- ftm5: ftm5delta (deletion, cell growth assay) PMID:37787768
- gap1: gap1delta (deletion, cell growth assay) PMID:37787768
- gem1 (ERMES complex GTPase subunit Gem1): gem1delta (deletion, cell growth assay) PMID:37787768
- git3: git3delta (deletion, cell viability assay) PMID:34984977
- gld1: gld1delta (deletion, cell viability assay) PMID:34984977
- gpc1: gpc1delta (deletion, cell growth assay) PMID:37787768
- gpd1: gpd1delta (deletion, cell viability assay) PMID:34984977
- gpd2: gpd2delta (deletion, cell viability assay) PMID:34984977
- gsk3: gsk3delta (deletion, cell viability assay) PMID:34984977
- hap2 (Ino80 complex subunit): hap2delta (deletion, cell growth assay) PMID:37787768
- hem3: hem3delta (deletion, cell growth assay) PMID:37787768
- hht2: hht2delta (deletion, cell growth assay) PMID:37787768
- hip1: hip1delta (deletion, cell growth assay) PMID:37787768
- hnt1: hnt1delta (deletion, cell growth assay) PMID:37787768
- hpm1: hpm1delta (deletion, cell growth assay) PMID:37787768
- hrd1: hrd1delta (deletion, cell growth assay) PMID:37787768
- hrp1: hrp1delta (deletion, cell growth assay) PMID:37787768
- hrp3: hrp3delta (deletion, cell growth assay) PMID:37787768
- hsp104: hsp104delta (deletion, cell viability assay) PMID:34984977
- idn1: idn1delta (deletion, cell growth assay) PMID:37787768
- iec1: iec1delta (deletion, cell growth assay) PMID:37787768
- iec3: iec3delta (deletion, cell growth assay) PMID:37787768
- iec5: iec5delta (deletion, cell growth assay) PMID:37787768
- int6: int6delta (deletion, cell viability assay) PMID:34984977
- ipk1 (inositol 1,3,4,5,6-pentakisphosphate (IP5) kinase): ipk1delta (deletion, cell growth assay) PMID:37787768
- isp7: isp7delta (deletion, cell growth assay) PMID:37787768
- itr1: itr1delta (deletion, cell growth assay) PMID:37787768
- iwr1: iwr1delta (deletion, cell growth assay) PMID:37787768
- jnm1: jnm1delta (deletion, cell growth assay) PMID:37787768
- ker1: ker1delta (deletion, cell growth assay) PMID:37787768
- kgd1: kgd1delta (deletion, cell viability assay) PMID:34984977
- kin1 (MARK/PAR-1 kinase Kin1): kin1delta (deletion, cell growth assay) PMID:37787768
- ksp1: ksp1delta (deletion, cell viability assay) PMID:34984977
- lcf1: lcf1delta (deletion, cell viability assay) PMID:34984977
- lcf2: lcf2delta (deletion, cell growth assay) PMID:37787768
- lsd90: lsd90delta (deletion, cell growth assay) PMID:37787768
- lsk1: lsk1delta (deletion, cell growth assay) PMID:37787768
- ltv1: ltv1delta (deletion, cell growth assay) PMID:37787768
- mag2: mag2delta (deletion, cell growth assay) PMID:37787768
- mak3: mak3delta (deletion, cell growth assay) PMID:37787768
- mas5: mas5delta (deletion, cell growth assay) PMID:37787768
- mca1: mca1delta (deletion, cell growth assay) PMID:41984257
- mdm31: mdm31delta (deletion, cell growth assay) PMID:37787768
- med13 (mediator complex subunit Med13): med13delta (deletion, cell growth assay) PMID:37787768
- med20: med20delta (deletion, cell growth assay) PMID:37787768
- med6: med6delta (deletion, cell growth assay) PMID:37787768
- mef2: gfm2delta (deletion, cell viability assay) PMID:34984977
- mek1: mek1delta (deletion, cell growth assay) PMID:37787768
- mep33: mep33delta (deletion, cell growth assay) PMID:37787768
- met14: met14delta (deletion, cell growth assay) PMID:37787768
- meu10: meu10delta (deletion, cell growth assay) PMID:37787768
- meu23: meu23delta (deletion, cell growth assay) PMID:37787768
- mfc1: mfc1delta (deletion, cell growth assay) PMID:37787768
- mfs3: mfs3delta (deletion, cell growth assay) PMID:37787768
- mga2: mga2delta (deletion, cell growth assay) PMID:37787768
- mgr3: mgr3delta (deletion, cell growth assay) PMID:37787768
- mik1: mik1delta (deletion, cell growth assay) PMID:37787768
- moe1: moe1delta (deletion, cell viability assay) PMID:34984977
- mpa1: mpa1delta (deletion, cell growth assay) PMID:37787768
- mrpl1: mrpl1delta (deletion, cell viability assay) PMID:34984977
- mrpl39: mrpl39delta (deletion, cell viability assay) PMID:34984977
- mtg1: mtg1delta (deletion, cell viability assay) PMID:34984977
- mug62: mug62delta (deletion, cell growth assay) PMID:37787768
- mus7: mus7delta (deletion, cell growth assay) PMID:37787768
- nab3: nab3delta (deletion, cell growth assay) PMID:37787768
- ncRNA.1343: ncRNA-1343delta (deletion, cell viability assay) PMID:34984977
- nhe1: nhe1delta (deletion, cell growth assay) PMID:37787768
- nht1: nht1delta (deletion, cell growth assay) PMID:37787768
- nmd5: nmd5delta (deletion, cell growth assay) PMID:37787768
- nop52: nop52delta (deletion, cell growth assay) PMID:37787768
- not2: not2delta (deletion, cell growth assay) PMID:37787768
- nrm1 (protein nrm1): nrm1delta (deletion, cell growth assay) PMID:37787768
- nse5: nse5delta (deletion, cell growth assay) PMID:37787768
- nto1: nto1delta (deletion, cell growth assay) PMID:37787768
- nup37: nup37delta (deletion, cell growth assay) PMID:37787768
- odr1: odr1delta (deletion, cell growth assay) PMID:37787768
- otu2: otu2delta (deletion, cell growth assay) PMID:37787768
- pab2: pab2delta (deletion, cell growth assay) PMID:37787768
- par1: par1delta (deletion, cell viability assay) PMID:34984977
- pat10 (protein pat10): pat10delta (deletion, cell growth assay) PMID:37787768
- pbi2: pbi2delta (deletion, cell growth assay) PMID:37787768
- pds5: pds5delta (deletion, cell growth assay) PMID:37787768
- pef1: pef1delta (deletion, cell viability assay) PMID:34984977
- pet801: pet801delta (deletion, cell growth assay) PMID:37787768
- pex3: pex3delta (deletion, cell growth assay) PMID:37787768
- pex6: pex6delta (deletion, cell growth assay) PMID:37787768
- pfd2: pfd2delta (deletion, cell growth assay) PMID:37787768
- pfd3: pfd3delta (deletion, cell growth assay) PMID:37787768
- pho7: pho7delta (deletion, cell growth assay) PMID:37787768
- php2: php2delta (deletion, cell growth assay) PMID:34984977
- php5: php5delta (deletion, cell viability assay) PMID:34984977
- pht1: pht1delta (deletion, cell viability assay) PMID:34984977
- pin1: pin1delta (deletion, cell growth assay) PMID:37787768
- pka1 (cAMP-dependent protein kinase catalytic subunit Pka1): pka1delta (deletion, cell viability assay) PMID:34984977
- plb3 (lysophospholipase Plb3): plb3delta (deletion, cell growth assay) PMID:37787768
- plc1: plc1delta (deletion, cell growth assay) PMID:37787768
- png2: png2delta (deletion, cell growth assay) PMID:37787768
- pnk1: pnk1delta (deletion, cell growth assay) PMID:37787768
- pnn1: pnn1delta (deletion, cell growth assay) PMID:37787768
- pof15: pof15delta (deletion, cell growth assay) PMID:37787768
- ppk33: ppk33delta (deletion, cell growth assay) PMID:37787768
- ppm2 (tRNA methyltransferase Ppm2): ppm2delta (deletion, cell growth assay) PMID:37787768
- prm1: prm1delta (deletion, cell growth assay) PMID:37787768
- prt1: prt1delta (deletion, cell growth assay) PMID:37787768
- pub1: pub1delta (deletion, cell growth assay) PMID:37787768
- puc1: puc1delta (deletion, cell growth assay) PMID:37787768
- puf6: puf6delta (deletion, cell growth assay) PMID:37787768
- pvg2: pvg2delta (deletion, cell growth assay) PMID:37787768
- pvg3: pvg3delta (deletion, cell growth assay) PMID:37787768
- pvg5: pvg5delta (deletion, cell growth assay) PMID:37787768
- pyp1: pyp1delta (deletion, cell viability assay) PMID:34984977
- qtr1: qtr1delta (deletion, cell growth assay) PMID:37787768
- rad50: rad50delta (deletion, cell growth assay) PMID:37787768
- rad55: rad55delta (deletion, cell growth assay) PMID:37787768
- rbd2: rbd2delta (deletion, cell growth assay) PMID:37787768
- rct1: rct1delta (deletion, cell growth assay) PMID:37787768
- rec12: rec12delta (deletion, cell growth assay) PMID:37787768
- rec14: rec14delta (deletion, cell growth assay) PMID:37787768
- reg1: reg1delta (deletion, cell growth assay) PMID:37787768
- rei1: rei1delta (deletion, cell growth assay) PMID:37787768
- rfp1: rfp1delta (deletion, cell growth assay) PMID:37787768
- rmt2: rmt2delta (deletion, cell growth assay) PMID:37787768
- rmt3: rmt3delta (deletion, cell growth assay) PMID:37787768
- rox3: rox3delta (deletion, cell growth assay) PMID:37787768
- rpb9: rpb9delta (deletion, cell growth assay) PMID:37787768
- rpl102 (60S ribosomal protein uL1): rpl102delta (deletion, cell growth assay) PMID:37787768
- rpl1702: rpl1702delta (deletion, cell growth assay) PMID:37787768
- rpl2002: rpl2002delta (deletion, cell growth assay) PMID:37787768
- rpl2401 (60S ribosomal protein eL24): rpl2401delta (deletion, cell growth assay) PMID:37787768
- rpl2702: rpl2702delta (deletion, cell growth assay) PMID:37787768
- rpl3202: rpl3202delta (deletion, cell viability assay) PMID:34984977
- rpl35A02: rpl35A02delta (deletion, cell growth assay) PMID:37787768
- rpl4301: rpl4301delta (deletion, cell growth assay) PMID:37787768
- rpl4302: rpl4302delta (deletion, cell growth assay) PMID:37787768
- rpp103 (ribosomal protein P1): rpp103delta (deletion, cell growth assay) PMID:37787768
- rps002: rps002delta (deletion, cell growth assay) PMID:37787768
- rps101: rps101delta (deletion, cell growth assay) PMID:37787768
- rps1102: rps1102delta (deletion, cell growth assay) PMID:37787768
- rps1201: rps1201delta (deletion, cell growth assay) PMID:37787768
- rps1502: rps1502delta (deletion, cell viability assay) PMID:34984977; rps1502delta (deletion, cell growth assay) PMID:37787768
- rps1701: rps1701delta (deletion, cell growth assay) PMID:37787768
- rps2402: rps2402delta (deletion, cell viability assay) PMID:34984977
- rps3001: rps3001delta (deletion, cell growth assay) PMID:37787768
- rps401: rps401delta (deletion, cell growth assay) PMID:37787768
- rps402: rps402delta (deletion, cell growth assay) PMID:37787768
- rps403: rps403delta (deletion, cell growth assay) PMID:37787768
- rps801: rps801delta (deletion, cell growth assay) PMID:37787768
- rrf1: rrf1delta (deletion, cell viability assay) PMID:34984977
- rrp8: rrp8delta (deletion, cell growth assay) PMID:37787768
- rsc1: rsc1delta (deletion, cell growth assay) PMID:37787768
- rsc4: rsc4delta (deletion, cell growth assay) PMID:37787768
- rsc58: rsc58delta (deletion, cell growth assay) PMID:37787768
- rsm1: rsm1delta (deletion, cell growth assay) PMID:37787768
- rsv2: rsv2delta (deletion, cell growth assay) PMID:34984977; rsv2delta (deletion, cell viability assay) PMID:34984977
- rud3: rud3delta (deletion, cell growth assay) PMID:37787768
- scd2: scd2delta (deletion, cell growth assay) PMID:37787768
- sce3: sce3delta (deletion, cell growth assay) PMID:34984977
- sck2: sck2delta (deletion, cell growth assay) PMID:34984977; sck2delta (deletion, cell growth assay) PMID:37787768
- sec2302: sec2302delta (deletion, cell growth assay) PMID:37787768
- sen1: sen1delta (deletion, cell growth assay) PMID:37787768
- sep1: sep1delta (deletion, cell growth assay) PMID:37787768
- set9: set9delta (deletion, cell viability assay) PMID:34984977
- sfh1: sfh1-12 (amino_acid_mutation, Not assayed or wild type, cell growth assay) PMID:30155942
- sft1: sft1delta (deletion, cell growth assay) PMID:37787768
- sil1: sil1delta (deletion, cell growth assay) PMID:37787768
- sim3: sim3delta (deletion, cell growth assay) PMID:37787768
- sla1: sla1delta (deletion, cell growth assay) PMID:37787768
- slm9: slm9delta (deletion, cell growth assay) PMID:37787768
- slt1: slt1delta (deletion, cell growth assay) PMID:37787768
- spn5: spn5delta (deletion, cell growth assay) PMID:37787768
- spo15: spo15delta (deletion, cell growth assay) PMID:37787768
- SPOM_SPAC1327.01C: SPAC1327.01cdelta (deletion, cell growth assay) PMID:37787768
- SPOM_SPAC13G6.13: SPAC13G6.13delta (deletion, cell growth assay) PMID:37787768
- SPOM_SPAC1782.02C: SPAC1782.02cdelta (deletion, cell growth assay) PMID:37787768
- SPOM_SPAC19B12.07C: SPAC19B12.07cdelta (deletion, cell growth assay) PMID:34984977
- SPOM_SPAC1B3.01C: SPAC1B3.01cdelta (deletion, cell growth assay) PMID:37787768
- SPOM_SPAC1B3.02C: SPAC1B3.02cdelta (deletion, cell growth assay) PMID:37787768
- SPOM_SPAC1F12.10C: SPAC1F12.10cdelta (deletion, cell growth assay) PMID:37787768
- SPOM_SPAC1F7.10: SPAC1F7.10delta (deletion, cell growth assay) PMID:37787768
- SPOM_SPAC212.02: SPAC212.02delta (deletion, cell growth assay) PMID:37787768
- SPOM_SPAC227.17C: rea1delta (deletion, cell viability assay) PMID:34984977
- SPOM_SPAC23D3.03C: SPAC23D3.03cdelta (deletion, cell viability assay) PMID:34984977
- SPOM_SPAC23H3.04: SPAC23H3.04delta (deletion, cell growth assay) PMID:37787768
- SPOM_SPAC25A8.03C: SPAC25A8.03cdelta (deletion, cell growth assay) PMID:37787768
- SPOM_SPAC27E2.03C: ola1delta (deletion, cell viability assay) PMID:34984977
- SPOM_SPAC27F1.10: SPAC27F1.10delta (deletion, cell growth assay) PMID:37787768
- SPOM_SPAC29A4.22: SPAC29A4.22delta (deletion, cell growth assay) PMID:37787768
- SPOM_SPAC29E6.07: SPAC29E6.07delta (deletion, cell growth assay) PMID:37787768
- SPOM_SPAC2H10.01 (transcription factor): SPAC2H10.01delta (deletion, cell growth assay) PMID:37787768
- SPOM_SPAC323.07C: SPAC323.07cdelta (deletion, cell growth assay) PMID:37787768
- SPOM_SPAC57A7.07C (homocysteine methyltransferase): mht1delta (deletion, cell growth assay) PMID:37787768
- SPOM_SPAC683.03: SPAC683.03delta (deletion, cell growth assay) PMID:37787768
- SPOM_SPAC869.03C: SPAC869.03cdelta (deletion, cell growth assay) PMID:37787768
- SPOM_SPAC977.05C: SPAC977.05cdelta (deletion, cell growth assay) PMID:37787768
- SPOM_SPBC12C2.01C: SPBC12C2.01cdelta (deletion, cell growth assay) PMID:37787768
- SPOM_SPBC1348.07: SPBC1348.07delta (deletion, cell growth assay) PMID:37787768
- SPOM_SPBC1604.03C: SPBC1604.03cdelta (deletion, cell growth assay) PMID:37787768
- SPOM_SPBC1604.12: SPBC1604.12delta (deletion, cell growth assay) PMID:37787768
- SPOM_SPBC16C6.01C: SPBC16C6.01cdelta (deletion, cell growth assay) PMID:37787768
- SPOM_SPBC16H5.12C: SPBC16H5.12cdelta (deletion, cell growth assay) PMID:37787768
- SPOM_SPBC1773.03C: SPBC1773.03cdelta (deletion, cell growth assay) PMID:37787768
- SPOM_SPBC18E5.10: SPBC18E5.10delta (deletion, cell viability assay) PMID:34984977
- SPOM_SPBC18H10.09: SPBC18H10.09delta (deletion, cell growth assay) PMID:37787768
- SPOM_SPBC21B10.09: SPBC21B10.09delta (deletion, cell growth assay) PMID:37787768
- SPOM_SPBC23G7.10C: SPBC23G7.10cdelta (deletion, cell growth assay) PMID:37787768
- SPOM_SPBC337.11: SPBC337.11delta (deletion, cell growth assay) PMID:37787768
- SPOM_SPBC3E7.07C: SPBC3E7.07cdelta (deletion, cell viability assay) PMID:34984977
- SPOM_SPBC3H7.05C: acn1delta (deletion, cell growth assay) PMID:37787768
- SPOM_SPBC56F2.05C: SPBC56F2.05cdelta (deletion, cell growth assay) PMID:37787768
- SPOM_SPBC800.11: SPBC800.11delta (deletion, cell growth assay) PMID:37787768
- SPOM_SPBC8D2.18C: sah1delta (deletion, cell growth assay) PMID:37787768
- SPOM_SPBC9B6.11C: SPBC9B6.11cdelta (deletion, cell growth assay) PMID:37787768
- SPOM_SPBP8B7.31: SPBP8B7.31delta (deletion, cell viability assay) PMID:34984977
- SPOM_SPBPB10D8.05C: ssu2delta (deletion, cell growth assay) PMID:37787768
- SPOM_SPBPB2B2.14C: SPBPB2B2.14cdelta (deletion, cell growth assay) PMID:37787768
- SPOM_SPBPB7E8.02: SPBPB7E8.02delta (deletion, cell growth assay) PMID:37787768
- SPOM_SPBPJ4664.05: aig1delta (deletion, cell growth assay) PMID:37787768
- SPOM_SPCC1235.01: SPCC1235.01delta (deletion, cell growth assay) PMID:37787768
- SPOM_SPCC1259.08: SPCC1259.08delta (deletion, cell growth assay) PMID:37787768
- SPOM_SPCC191.10: SPCC191.10delta (deletion, cell growth assay) PMID:37787768
- SPOM_SPCC1919.07: SPCC1919.07delta (deletion, cell growth assay) PMID:37787768
- SPOM_SPCC24B10.03 (uncharacterized protein): SPCC24B10.03delta (deletion, cell growth assay) PMID:37787768
- SPOM_SPCC320.03: rgt1delta (deletion, cell viability assay) PMID:34984977
- SPOM_SPCC4F11.03C: SPCC4F11.03cdelta (deletion, cell growth assay) PMID:37787768
- SPOM_SPCC613.03: ssp120delta (deletion, cell viability assay) PMID:34984977
- SPOM_SPCC63.06: wdr89delta (deletion, cell growth assay) PMID:34984977; wdr89delta (deletion, cell growth assay) PMID:37787768
- SPOM_SPCC794.04C (transporter): SPCC794.04cdelta (deletion, cell growth assay) PMID:37787768
- SPOM_SPNCRNA.1122: SPNCRNA.1122delta (deletion, cell growth assay) PMID:34984977
- SPOM_SPNCRNA.1130 (ncRNA): SPNCRNA.1130+ (wild_type, Overexpression, cell growth assay) PMID:34984977
- spp27: spp27delta (deletion, cell growth assay) PMID:37787768
- spt6: spt6delta (deletion, cell growth assay) PMID:37787768
- sre2: sre2delta (deletion, cell growth assay) PMID:37787768
- srp1: srp1delta (deletion, cell growth assay) PMID:37787768
- ssn6: ssn6delta (deletion, cell growth assay) PMID:37787768
- sur2: sur2delta (deletion, cell growth assay) PMID:37787768
- swd22: swd22delta (deletion, cell growth assay) PMID:37787768
- syt22: syt22delta (deletion, cell growth assay) PMID:37787768
- tac1: tac1delta (deletion, cell growth assay) PMID:37787768
- tco89: tco89delta (deletion, cell growth assay) PMID:37787768
- tea2: tea2delta (deletion, cell growth assay) PMID:37787768
- ted1: ted1delta (deletion, cell growth assay) PMID:37787768
- tif308: tif308delta (deletion, cell viability assay) PMID:34984977
- tif310: tif310delta (deletion, cell viability assay) PMID:34984977
- tim13: tim13delta (deletion, cell growth assay) PMID:37787768
- tip1: tip1delta (deletion, cell growth assay) PMID:37787768
- tor1 (TORC2 serine/threonine protein kinase Tor1): tor1delta (deletion, cell viability assay) PMID:34984977
- tps1: tps1delta (deletion, cell growth assay) PMID:37787768
- tps2: tps2delta (deletion, cell growth assay) PMID:37787768
- tri1: tri1delta (deletion, cell growth assay) PMID:37787768
- trk1: trk1delta (deletion, cell growth assay) PMID:37787768
- trm6: trm6delta (deletion, cell growth assay) PMID:37787768
- tup11: tup11delta (deletion, cell growth assay) PMID:37787768
- ubi5: ubi5delta (deletion, cell growth assay) PMID:37787768
- ubp14: ubp14delta (deletion, cell growth assay) PMID:37787768
- ubp6: ubp6delta (deletion, cell growth assay) PMID:37787768
- ubp9: ubp9delta (deletion, cell growth assay) PMID:37787768
- ubr11: ubr11delta (deletion, cell growth assay) PMID:37787768
- ubx2: ubx2delta (deletion, cell growth assay) PMID:37787768
- ufd2: ufd2delta (deletion, cell growth assay) PMID:37787768
- ulp2: ulp2delta (deletion, cell growth assay) PMID:37787768
- upf1: upf1delta (deletion, cell growth assay) PMID:37787768
- upf2: upf2delta (deletion, cell growth assay) PMID:37787768
- upf3: upf3delta (deletion, cell growth assay) PMID:37787768
- uro1: uro1delta (deletion, cell growth assay) PMID:37787768
- utr4: utr4delta (deletion, cell growth assay) PMID:37787768
- uvi15: uvi15delta (deletion, cell viability assay) PMID:34984977
- vps24: vps24delta (deletion, cell growth assay) PMID:37787768
- wdr44: wdr44delta (deletion, cell viability assay) PMID:34984977
- wis1: wis1delta (deletion, cell viability assay) PMID:34984977
- yaf9: yaf9delta (deletion, cell growth assay) PMID:37787768
- yox1: yox1delta (deletion, cell growth assay) PMID:37787768
- zip2: zip2delta (deletion, cell growth assay) PMID:37787768
